complement component 4B deficiency
Danio rerio, Alliance of Genome Resources disease annotations

A complement deficiency that is characterized by recurrent bacterial infections, caused by C4B deficiency.

Identifier: DOID:0060298
Synonyms: C4BD; C4B DEFICIENCY
Parent terms: is a complement deficiency
Evidence codes: IEA electronic annotation

Associated genes (1):
- c4b (complement C4B (Chido/Rodgers blood group)): implicated via orthology, IEA based on C4B (Hsa)
